Atrx (ATRX, chromatin remodeler)
Mus musculus, ChIP-Atlas target genes

Method: ChIP-seq peaks within 1 kb of the transcription start site, averaged over public experiments; at most 1,000 genes are listed

Genes ranked by mean peak score (1000):
Sspn, Asmt, Oasl1, Clcn4, Vmn2r4, Tmem259, Hjurp, A730008H23Rik, Sfi1, Rps29, Tas2r134, Calm3, Mkx, Tmem267, Kmt2a, Stx16, Ccdc107, Kcnj16, Med23, Radil, Rassf8, Tmem229a, Kdm3b, Atp9a, Dffb,
Mtf2, H4f16, Kif2b, Crebzf, Tesmin, Ccdc71, Zfp560, Ttc32, Cacng2, Zbtb40, Reep6, Pcsk4, Ndufs8, Pex3, Adat2, Paip1, Smc5, Wdr36, Ndufs7, Celf1, Iqsec3, Ube2l3, Spop, Mrpl39, Opa1,
Tmem270, Med4, Slc39a3, Tbl1xr1, Hk1, Get1, Xtbd1, Ccdc88a, Mfap3l, Ptpn13, Adnp, Reps1, Wdr7, Hexim1, Kansl3, Gorasp2, Vps13d, Lrrtm3, Fra10ac1, Arl8b, Agk, Slc35h1, Hspe1, Hspd1, Heca,
Atp9b, Fam3c, Myh14, Dtwd2, Nudt15, Mkrn2, Nuf2, Mtmr10, Kiz, Dnajc11, Fgd4, Dpy19l4, Msrb3, Erdr1x, Ints10, Mterf1a, Fitm2, Cep164, Ap1g1, Bod1l, Bicdl1, Gm13285, Ubxn11, Btbd17, Rad54l2,
Phyhipl, Mfap2, Ccdc110, Dynlt1b, Htra2, Vta1, Zcchc4, Nop10, Ifi44l, Guf1, Btbd8, Sf3b5, Ctnnb1, Tsn, Uqcrq, Nwd1, Relt, Mrpl44, Mrgpra2a, Ndufa9, Dynlt2a2, Dynlt2a3, Tmod2, Rpl38, Depdc1a,
Nudt9, Crem, Chgb, Man2b2, Tmbim4, Rbm17, Lrif1, Snx12, Tbcd, Dcaf10, Aanat, Trim29, Ap3s2, Mpp7, Zfp11, Rrp15, Rapgef1, Tma16, Cenpu, Zpr1, Nsfl1c, Dglucy, Mnat1, Ghrh, Zfp398,
Dux, Ccny, Gm5165, Rpl5, Fut10, Ncam1, Atp6v1h, Zmpste24, Ddx18, Rnf216, Zdhhc20, Clip1, Dcp1a, Utp3, Map2k6, Hlf, Mrps31, Phf14, Coxfa4, Irf1, Crbn, Eps15, Galk2, Trpm3, Drg2,
Mcph1, Gm2237, Rptor, Mrpl23, Tpk1, Mob4, Slc44a1, Zfat, Pafah2, Frg1, Mtres1, Sec31a, Mfsd1, Zfp523, Slc33a1, Tcte3, Rnd3, Esco1, Epn2, Commd1, Ndufab1, Mapkapk5, Tbc1d22a, Zfp827, Tab1,
Eif3f, Nipsnap2, Psmd3, Arhgap32, Tram1, Kifap3, Setdb1, Terf2, Ccdc126, Gas1, Fam227b, Dtwd1, Haspin, Slc1a4, Ralgapa1, Dars1, Chordc1, Stx18, Dhx8, Ccdc57, Zfp280d, Magi1, Ufl1, Gm3667, Pxk,
Ltbp1, Ndufa10, Ahi1, Tsc22d4, Got2, Arl9, Stag3, Ndufaf5, Gpc2, Esf1, Foxp2, Atf7ip, Rasal2, Zfp341, Sox5, Pold3, Pes1, Gm973, 2900026A02Rik, Trrap, Tmem242, Mvk, Mmab, Tsfm, Ndufs4,
Tchp, Kctd3, Rab12, Supv3l1, Proser1, Nhlrc3, Snrpc, Nus1, Mrpl21, Ighmbp2, Clptm1l, Mettl25, Ccdc59, Ints4, Otud3, Cimip6, Apc, Mettl18, Mbd2, BC055324, Resf1, Slc25a18, Gm13275, Sh2b3, Notch2,
Elovl2, Kdm1a, Pcca, Zfp960, Ecrg4, Cep104, Bms1, Pkig, Ccz1, Kbtbd7, Adprs, Sepsecs, Prickle2, Lrtm2, Pipox, Slc15a4, Trmt5, Slc38a6, Znhit6, Repin1, Fbxo31, Sh3glb1, Ap1ar, Gtf3c3, Rps20,
Psmd9, Taf9, Rad17, Ak6, Uchl5, Ticrr, Ro60, Myo10, Srsf7, Klf14, Acsf3, Aacs, Nr2c1, Gtf2b, Nme1, Micu2, Bmal1, Slc9a1, Rasgrp3, Itprip, Elac1, Tsen15, Peli1, Nfatc2, Atf6,
Cstpp1, Zfp933, Cdc73, Vamp4, Mapk10, Trappc8, Psmg2, Mrpl3, Aox1, Pgk1, Zfp507, Lyzl1, Fam133b, Commd2, Zfp788, Tspan11, Pradc1, Cct7, Xpc, Nrxn1, Lsm3, Ncam2, Uspl1, Plcb1, Wwp1,
Mis18bp1, Angel1, Zfp438, Slc35a1, Mrgpra2b, Cltc, Zfp148, Phf5a, Aco2, Vps13c, Tmed2, Cnih1, Tmem106c, Rpl11, Zkscan14, Snrpd3, Gucd1, Mios, Gm13290, Gm13289, Abcb9, Rhot1, Polr2e, Gpatch8, Tigd2,
Blmh, Msi1, Tasor, Slc25a15, Ap4e1, Dennd6b, Them4, Prkar1a, Pou2f1, Ncbp3, Ell, C1d, Tsnax, Ssbp1, Parp2, Nckap5, Ap1s1, Trib2, Klhl20, Slc71a2, Ark2n, Thumpd2, Plpp3, Kmt2d, Hspb3,
Riok1, Pcgf3, Cage1, Cyp21a1, Polr1has, Polr1h, Usp12, Ncald, Akain1, Wiz, Shcbp1, Mrps33, Tph2, Rfc3, Utp25, Ssbp2, Arhgap18, Mettl2, Mmadhc, Gtf2f2, Spata31e2, Siral2, Dtd1, Cyp1b1, Zmym4,
Rrp1, Ermardl1, Arhgap11a, Cops2, Zbtb21, Smurf1, Slc10a6, Hif1an, Gpn3, Fam216a, Triap1, Gatc, Tbck, Kdm3a, Gstm7, Gosr1, Aimp1, Slc17a5, Rsad1, Tars1, Dhrs13, Mlc1, Frg2f1, Foxj3, Mmaa,
Pigz, Nfat5, Zcwpw2, Azi2, Apbb2, Thnsl1, Enkur, Ankrd6, Ppa2, Mtg1, Gfm1, D030056L22Rik, Vps37b, Ctnnbl1, Csnk1g2, Cpxm2, Gmfb, Ube2i, Mthfd2l, Vcam1, Tbc1d4, Pfn4, Mthfsl, Klf15, Fech,
Adam22, Wtap, Rbm25, Ptprn2, Psmd6, Cacna2d4, Cluh, Bptf, Atrn, Api5, Pld1, Prepl, Arb2a, Camkmt, Spty2d1, Rps7, Nol11, Med6, Cox6c, Rbbp5, Ndufa5, Dgat1, Asb15, Ctnna3, Dnajc19,
Tob2, Svop, Chrna7, Tmem89, Cdiptos, Cdipt, Dhx16, Cyth1, Amz2, Polr1f, Tbcel, Gtf2i, Dnpep, Nudt5, Hilpda, Cdc123, Vgll4, Bod1, Apba1, Ier3ip1, Dram2, Cept1, Acoxl, Zfp846, Rwdd1,
Rbm48, Pex1, Tprkb, Nat8f1, Naf1, Dstn, Cep76, Trak1, Gm9222, Sybu, Psmg3, Zfp105, Snx19, Pxylp1, Gm38396, Cox18, AU041133, Tmem108, Pex7, Xrcc2, Mtrex, Entpd2, Dhx29, Zfp433, Gm32687,
Enpp4, Dnttip2, Wdr43, Neto2, Ccser2, Spdye4b, Rbak, Med27, Nrep, Dus2, Ddx28, Ist1, Ttc14, Thoc1, Mrpl30, Mitd1, Cep120, Arl14ep, Mrpl1, Ddx59, Rab33b, Tmem260, Zfp36l1, Zbtb44, Slc25a32,
Maneal, Dcaf13, Mterf1b, Qtman, Il6, Gm13286, Dnajc24, Htr3a, Zfp608, Zfp12, Nsmce4a, Mmut, Med31, Golga7, Cenpq, 4930563E22Rik, Tnpo3, Psmd12, Nacc2, Spred1, Pbk, Esyt2, Arhgap42, Spns1, Nsg2,
Cfap298, 2010315B03Rik, Cpsf1, Actr10, Syt7, Scg2, Degs1, Slc12a4, Sh3rf1, Ocel1, Ipo8, Insr, Slc35f1, Ints1, Polr2m, Dstyk, Mgst3, Hes1, Akip1, Atg16l1, Fbxo7, Birc5, Arhgef12, U2surp, Tsku,
Cyp2j9, Alkbh3, Zfp365, Sucla2, Exosc8, Alg5, Pigk, Marchf8, Eif5a2, Celf6, Tcf4, Pdcd2l, Lamp1, Rufy3, Pmepa1, Napb, Vps36, Susd6, Gns, Usp30, Tti1, Rprd1b, Polg, Aebp2, Acsl1,
Pole4, Fam8a1, Wdr70, Jakmip2, Tcf12, Prpf18, Mtmr6, Krr1, Kidins220, Gigyf2, Riok2, Gtf2h2, Abtb3, Tbpl1, Champ1, Zc3h15, Hacl2, Ccdc71l, Alpl, Zfp704, Lig4, Abhd13, Fez1, Dnajc16, 4833439L19Rik,
Get4, Cfap20, Ubxn1, Sppl2a, Pole3, 4933430I17Rik, Med17, Nek2, Dnajb12, C2cd2, Polr3f, Dzank1, Timm10, Rab3gap1, Crls1, Atr, 1700065D16Rik, Zfp97, Trir, Nsun5, Inpp5k, Cog7, Tle6, Hdac2, Zfp180,
Fam171b, Sirt6, Rubcn, Kcnn2, Ankrd24, Tmcc3, Kras, Hdac9, Tmem134, Gm51425, Aip, Stxbp4, Sh3bgrl2, Ppp4r2, Neu2, Cox11, Anapc4, Cenps, Klhl5, Gpatch1, Gabpb2, Rnf7, Tomm40, Kif21a, Miso1,
Chmp6, Zfp113, Tubgcp3, Pcdh9, Nfix, Mrps35, Agmo, Pcnx4, Sez6l, Nrg1, Ankef1, Ice1, Drc8, Dusp23, Bmpr1b, Aopep, Zfp24, Ube2g2, Tut7, Spa17, Siae, Map7, Gm45871, Atp5mc2, Mpzl3,
Lmbr1, Cr1l, Dusp12, Agfg1, Rps12, Cpt2, Zfp729a, Dnajc1, Atxn7l1, Poc5, Ddx47, Pdcd7, Cnot2, Ttc5, Lsg1, Chd8, Mdh1b, Fastkd2, Cdkal1, Washc2, Smim5, Ngef, Alyref2, Sem1, Cdca7,
Zfp729b, Vwa8, Smim12, Tex261, Secisbp2l, Mettl17, Ctdsp1, 5730455P16Rik, Kctd5, Ankle2, Rbm19, Phkb, Odc1, Itfg1, Pelp1, Nup54, Smu1, Mrpl19, Klhdc10, Rpl37, Gm14325, Cmya5, Lsm6, Ell2, Dusp18,
Ado, 4921536K21Rik, Tnfaip3, Mthfd1l, Klhdc4, Epas1, Zdhhc1, Vps4a, St3gal2, Ift46, Pik3r1, Cog2, Gpcpd1, Braf, Top3b, Msra, Mpv17l, Pim3, Cox5a, Sumo3, Ifngr1, Gpr19, Aaas, Polr3a, Nbn,
Ephb1, Dmap1, Dcp1b, Sema5b, Hspa9, Wwc2, Sdk1, Fyttd1, Zfp668, Zfp282, Caps2, Tjp2, Nup205, Dnttip1, Pwp1, Igsf11, Fam149b, Ecd, Brca2, Rnf103, Hes6, Pcgf5, Atp5mj, Bche, Arhgap24,
Adpgk, Sh3gl1, Rbm22, Gm13279, Gm13278, Pdss2, Tyw3, Slc22a5, Cryz, Zc3h13, Upf3a, Erlec1, Chaf1b, Asb3, Tbc1d19, Nkd1, Necap1, Epg5, Dync1li2, Adra2b, Lzts2, Mtpap, Kdm4c, Atp5mc3, Rnf2,
Nol7, Micos10, Hip1, Yipf2, Timm29, Mbd1, Copb1, Etv6, Dclk1, Riox1, Cstf2t, Kifc3, Abcd4, Sec22b, Phip, Zscan25, Pigc, Nelfa, Mettl9, L3mbtl3, 4930558K02Rik, Tomm20, Kat6a, Exosc9, Creb5,
Zkscan2, Rwdd3, Gatad2a, G3bp1, Ccnh, Ermardl2, Rfc5, Smo, Rpp14, Htd2, Arrdc4, Ttll12, Trerf1, Ptprr, Gm13288, Trmu, Pnkd, Pcsk5, N4bp2l2, Ermp1, Zfpm2, Nomo1, Luc7l, Amdhd2, S1pr1,
Bfsp2, Dnajc13, Nr1d2, Fan1, Coil, Zfp213, Ythdf2, St8sia1, Tox4, Suclg1, Rab2b, Gm14410, Polr3g, Mblac2, Ccdc38, Amdhd1, Zfp623, Washc5, Srp9, Nsmce2, Zfp395, Prkar2b, Tnpo1, Heatr5a, Otud6b,
Msh6, Slc18a1, Rnf6, Rabgap1l, Psmd1, Atp6v1b2, Rnf141, BC024063, Fam181b, Eif4h, Cacng3, Rffl, Ptpn9, Gpr146, Zfp41, Oma1, Gm5148, Cebpa, Sh3d19, Nek4, Bicd1, Smg9, Pts, Mrps10, Fgf18,
D5Ertd579e, Arhgef19, Wdr41, Stag1, Rlf, Rbck1, Abca3, Abca17, Tspan12, Trappc9, Tmtc3, Cep290, Utp15, Prkce, Mbip, Cfap97d2, Cdh10, Ankra2, Rnf150, Ccdc14, Cnih3, Zfp873, Inpp5f, Gne, Kcnip3
